iModulon: Unchar-6 iModulon
Species: Pseudomonas putida KT2440
Database: iModulonDB, dataset precise321
Function: mfsR related
Category: Uncharacterized
Method: independent component analysis of an RNA expression compendium
Expression variance explained: 1.01%

Member genes:
- PP_5423: conserved membrane protein of unknown function
- PP_0329: conserved protein of unknown function [Cell wall/membrane/envelope biogenesis]
- PP_0536: conserved protein of unknown function [Function unknown]
- PP_5449: conserved exported protein of unknown function
- PP_0639: conserved protein of unknown function
- PP_0640: conserved protein of unknown function [Function unknown]
- PP_0641: conserved protein of unknown function
- bfr-II (PP_1082): bacterioferritin [Inorganic ion transport and metabolism]
- PP_5462: conserved protein of unknown function
- PP_1786: putative Glycosyl transferase [Cell wall/membrane/envelope biogenesis]
- PP_1787: conserved protein of unknown function
- PP_1788: conserved protein of unknown function
- PP_1789: Hydrolase, haloacid dehalogenase-like family [Function unknown]
- PP_1790: putative Acylneuraminate cytidylyltransferase [Cell wall/membrane/envelope biogenesis]
- PP_5482: protein of unknown function
- PP_1920: conserved protein of unknown function
- PP_5483: conserved protein of unknown function
- PP_1922: conserved protein of unknown function [Function unknown]
- PP_5487: conserved protein of unknown function
- PP_5488: conserved protein of unknown function
- PP_1936: conserved membrane protein of unknown function [Carbohydrate transport and metabolism]
- PP_5491: conserved protein of unknown function with SEC-C motif domain [Function unknown]
- PP_5492: conserved protein of unknown function
- PP_1940: Methyl-accepting chemotaxis transducer [Cell motility]
- PP_1941: conserved protein of unknown function [Transcription]
- PP_1942: Transcriptional regulator, LysR family [Transcription]
- PP_5493: protein of unknown function
- PP_5495: protein of unknown function
- PP_1959: conserved protein of unknown function
- PP_1960: conserved protein of unknown function [Replication, recombination and repair]
- PP_1961: conserved protein of unknown function
- PP_1962: Site-specific recombinase, phage integrase family [Replication, recombination and repair]
- PP_1963: conserved protein of unknown function
- PP_1964: putative dGMP, dTMP, dhydroxyCMP kinase [Coenzyme transport and metabolism]
- PP_5501: conserved protein of unknown function [Cell wall/membrane/envelope biogenesis]
- PP_2277: conserved protein of unknown function
- PP_2292: conserved protein of unknown function
- PP_5516: protein of unknown function
- PP_2343: conserved protein of unknown function [Function unknown]
- PP_2474: Glutathione S-transferase family protein [Coenzyme transport and metabolism]
- PP_5536: conserved protein of unknown function with RHS repeat-associated core domain [Cell wall/membrane/envelope biogenesis]
- PP_2947: putative Transcriptional regulator MvaT, P16 subunit [Function unknown]
- PP_3024: conserved protein of unknown function [Signal transduction mechanisms]
- PP_5550: conserved protein of unknown function [Function unknown]
- PP_5576: conserved protein of unknown function
- PP_5582: conserved protein of unknown function [Function unknown]
- PP_5589: protein of unknown function containing Rhs repeat-associated core domain [Cell wall/membrane/envelope biogenesis]
- PP_3471: conserved protein of unknown function [Cell wall/membrane/envelope biogenesis]
- PP_3676: conserved protein of unknown function
- PP_3677: conserved protein of unknown function [Replication, recombination and repair]
- PP_5610: protein of unknown function
- PP_3678: conserved protein of unknown function [Replication, recombination and repair]
- PP_5613: protein of unknown function
- PP_3705: conserved membrane protein of unknown function
- PP_5624: conserved protein of unknown function
- PP_3707: conserved protein of unknown function
- PP_5641: conserved protein of unknown function
- PP_5643: conserved protein of unknown function
- PP_5644: conserved membrane protein of unknown function
- PP_5651: conserved protein of unknown function
- PP_3988: conserved protein of unknown function [Replication, recombination and repair]
- PP_3989: DNA-cytosine methyltransferase [Coenzyme transport and metabolism]
- PP_4022: conserved protein of unknown function [Cell wall/membrane/envelope biogenesis]
- PP_5652: conserved protein of unknown function, phage origin [Function unknown]
- PP_4094: conserved protein of unknown function [Function unknown]
- PP_5666: putative microcin B17-like processing protein, McbB family
- PP_5667: putative microcin B17-like-processing protein, McbC family [Energy production and conversion]
- PP_4349: conserved protein of unknown function
- PP_4350: Aminotransferase, class V, NifS/IscS family [Amino acid transport and metabolism]
- PP_5673: putative D-alanine--D-alanine ligase [Nucleotide transport and metabolism]
- PP_4409: Site-specific recombinase, phage integrase family [Replication, recombination and repair]
- PP_4410: conserved protein of unknown function
- PP_5674: conserved protein of unknown function
- PP_4415: conserved protein of unknown function
- PP_4447: conserved protein of unknown function
- PP_4448: conserved protein of unknown function [Function unknown]
- PP_5690: conserved protein of unknown function
- PP_5710: exported protein of unknown function
- PP_5711: protein of unknown function [Function unknown]
- PP_4743: conserved protein of unknown function [Function unknown]
